Lapatinib
Homo sapiens, DSigDB

Evidence: kinase inhibitor profiling, Roche panel

Targets (1):
- ERBB2 (erb-b2 receptor tyrosine kinase 2): Ki 1.58489 nM
